Organism: Homo sapiens
Source: DisGeNET, all sources
Class: Congenital Abnormality

Score 0.1 to 0.3 (16):
- PITX2 (paired like homeodomain 2)
- ITPR1 (inositol 1,4,5-trisphosphate receptor type 1)
- MIR184 (microRNA 184)
- FOXC1 (forkhead box C1)
- ERCC6 (ERCC excision repair 6, chromatin remodeling factor)
- FBN1 (fibrillin 1)
- FGFR1 (fibroblast growth factor receptor 1)
- LAMB2 (laminin subunit beta 2)
- NDP (norrin cystine knot growth factor NDP)
- PIK3R1 (phosphoinositide-3-kinase regulatory subunit 1)
- SOX10 (SRY-box transcription factor 10)
- STIM1 (stromal interaction molecule 1)
- CPAMD8 (C3 and PZP like alpha-2-macroglobulin domain containing 8)
- HHAT (hedgehog acyltransferase)
- PORCN (porcupine O-acyltransferase)
- WDR73 (WD repeat domain 73)

Score below 0.1, mostly text-mined (3):
- PAX6 (paired box 6)
- DLX2 (distal-less homeobox 2)
- SOX2 (SRY-box transcription factor 2)

Disease: Hypoplasia of iris
UMLS: C0344539
